# ZIPRASIDONE

Organism: Homo sapiens
Source: DGIdb

Targets (25):
- ADRA1A (adrenoceptor alpha 1A): TEND
- ADRB1 (adrenoceptor beta 1): TEND
- AR (androgen receptor): DTC
- CDH4 (cadherin 4): PharmGKB
- CHRNA7 (cholinergic receptor nicotinic alpha 7 subunit): TTD
- CNTN4 (contactin 4): PharmGKB
- DRD2 (dopamine receptor D2): inhibitor; ChEMBL, GuideToPharmacology, TEND, TTD, TdgClinicalTrial
- DRD3 (dopamine receptor D3): TEND
- DRD4 (dopamine receptor D4): TEND
- EHF (ETS homologous factor): PharmGKB
- EHMT2 (euchromatic histone lysine methyltransferase 2): DTC
- EIF2AK4 (eukaryotic translation initiation factor 2 alpha kinase 4): PharmGKB
- HRH1 (histamine receptor H1): inhibitor; GuideToPharmacology, TEND
- HTR1A (5-hydroxytryptamine receptor 1A): agonist; GuideToPharmacology, TEND
- HTR1B (5-hydroxytryptamine receptor 1B): agonist; GuideToPharmacology
- HTR1D (5-hydroxytryptamine receptor 1D): agonist; GuideToPharmacology, TEND
- HTR1E (5-hydroxytryptamine receptor 1E): agonist; GuideToPharmacology
- HTR2A (5-hydroxytryptamine receptor 2A): inhibitor; ChEMBL, GuideToPharmacology, TEND, TdgClinicalTrial
- HTR2C (5-hydroxytryptamine receptor 2C): inhibitor; ChEMBL, GuideToPharmacology, TEND
- HTR7 (5-hydroxytryptamine receptor 7): inhibitor; GuideToPharmacology, TEND
- LYN (LYN proto-oncogene, Src family tyrosine kinase): PharmGKB
- MC4R (melanocortin 4 receptor): PharmGKB
- NALCN (sodium leak channel, non-selective): PharmGKB
- RGS4 (regulator of G protein signaling 4): PharmGKB
- SLC6A4 (solute carrier family 6 member 4): inhibitor; GuideToPharmacology
